proton-transporting two-sector ATPase complex assembly
Saccharomyces cerevisiae S288C, Gene Ontology annotations

The aggregation, arrangement and bonding together of a proton-transporting two-sector ATPase complex, a large protein complex that catalyzes the synthesis or hydrolysis of ATP by a rotational mechanism, coupled to the transport of protons across a membrane.

Identifier: GO:0070071
Parent terms: is a protein-containing complex assembly
Child terms with annotated genes: proton-transporting ATP synthase complex assembly (12); proton-transporting V-type ATPase complex assembly (9)
Aspect: biological process
Evidence codes: IMP mutant phenotype

Genes annotated directly (1):
- ATP22 (Atp22p): involved in, IMP PMID:17110482

Further genes annotated to more specific terms (21):
- PKR1 (Pkr1p)
- ATP12 (ATP synthase complex assembly protein ATP12)
- RAV1 (Rav1p)
- VMA22 (Vma22p)
- ATP18 (F1F0 ATP synthase subunit i)
- INA17 (Ina17p)
- ATP10 (Atp10p)
- ATP11 (Atp11p)
- ATP14 (F1F0 ATP synthase subunit h)
- ATP25 (Atp25p)
- SSC1 (Hsp70 family ATPase SSC1)
- ATP23 (putative metalloprotease)
- PFK2 (6-phosphofructokinase subunit beta)
- FMC1 (Fmc1p)
- VMA21 (Vma21p)
- INA22 (Ina22p)
- OXA1 (membrane insertase OXA1)
- BIG1 (Big1p)
- SKP1 (SCF ubiquitin ligase subunit SKP1)
- RAV2 (Rav2p)
- VPH2 (Vph2p)
